# UGCACAA

Organism: Gallus gallus
Source: miEAA, miRBase Seed family mature

microRNAs (1):
- gga-miR-6630-3p
